Set: lymphocytic leukemia cell line
Species: Homo sapiens
Database: Harmonizome dataset TISSUES Text-mining Tissue Protein Expression Evidence Scores
Set type: tissue
Association: protein-tissue associations from automated text-mining of biomedical literature
Measurement: association by text-mining

Genes (1588):
DHFR, TYMS, CASP8, CASP3, LCK, FPGS, ANXA5, DCK, IL2, FASLG, CD4, FADD, TNFSF10, CASP9, PARP1, TP53, TOP1, CDA, PLCG1, BAX, BCL2L1, NFAT5, JUN, TNF, CD247,
FYN, ERVW-1, TAT, ABCB1, SRC, DACH1, IL2RA, NFKBIA, AKT1, CD19, LCP2, CBL, ADA, CASP10, CD7, ITGA4, BCL2, GART, GRB2, ASRGL1, XIAP, IFNA1, DNTT, PNP, PTPN11,
FN1, FOLR2, PTPA, TFRC, DGUOK, CD69, TMEM132D, CD5, VCAM1, CASP2, TOM1, REL, ICAM1, CDK2, ITGA5, PTPRD, VAV1, CASP6, PTPN12, AIFM1, ABL1, CCR5, MAPK8, FOLR1, CXCL12,
TRAC, DCTD, CCND3, CARD17P, CHL1, MTAP, ODC1, SYK, DTYMK, TXN, PRF1, LAT, F2, ADK, IGHV3-30, SPN, ACOT1, SATB1, GZMB, CD2, CD58, CD81, DIABLO, HSP90AB1, CD34,
IMPDH1, CALM3, CALM2, CALM1, CCNB1, MDM2, PSMB5, AMD1, UHRF1, CTPS2, APOBEC3G, BCR, DHODH, CD3G, ITK, APAF1, CASP7, RELA, BCL11B, ASNS, PPIA, SLC29A1, TNFRSF10B, TF, CDKN1A,
FOS, H2AX, CFLAR, HRAS, CDK4, PPAT, CD59, PRKDC, CDKN2A, HDAC9, EVPL, NT5E, BCL2L11, BIRC5, CAT, ATL2, TNFRSF1A, INPP5D, DNMT1, BTK, NR3C1, ITGAL, HSP90AA1, MYC, CD1A,
CD9, PTPN3, GSTA3, TOP3A, GSTA4, CD22, GSTA2, CSF2, C1GALT1C1, GSTA1, CREB1, ATIC, CD80, HLA-A, CRKL, CD28, CD53, PAK2, ATM, CXCR4, IL1B, RNASEL, AKAP8, JAK3, STAT1,
TNFSF13B, PDE6D, TAL1, CD44, ETS1, IL1A, FASTK, TK1, CD47, HSPA4, ETV6, MTOR, RIPK1, ABCC3, PTEN, NUCLEOLIN, GGH, GAPDH, B2M, TMEM123, NPM1, HLA-B, CDK1, IL4, LYN,
MYB, TPMT, SOD2, CCNT1, BID, CDK6, SMPD2, DHX32, ATR, JUND, ICAM3, UGCG, NFKBIB, HLCS, CTPS1, EIF3M, DNMT3B, IMPDH2, TCF3, STAT3, CRK, FKBP1A, LMNB1, ZNF43, ALB,
ITGA2, CACNA2D4, LPO, CYTH1, CD55, DDX51, BIRC3, SELL, LTA, DNAH8, CD40, CD38, JAK1, CDC25C, SMPD1, STAT5A, CD82, PRIM1, SLC35G1, DECR1, PREB, CD86, CDKN2B, CCR9, KNTC1,
ZFAT, DPP4, GADD45A, RASGRP1, BPIFC, STYK1, ACTG1, BIRC2, STIM1, TLX3, LGALS1, ABCG2, MCRIP2, C6orf120, KMT2A, CTRL, RUNX1, IKBKB, CAST, CD40LG, SF3A3, PRDX5, OR10A4, NCAM1, PLEK,
ARHGAP44, TMEM11, IKZF1, BCAR1, APRT, SRSF7, GZMA, CCL25, SIT1, TOP2B, SERPINH1, SELE, PAOX, DAXX, OAT, EZR, CD63, HSPA8, FBXO6, H4C3, H4C2, H4C1, H4C6, H4C5, H4C4,
H4C12, H4C11, H4C9, H4C8, H4C15, H4C14, TSPO, IL2RG, H4C13, H4C16, TLX1, HDAC1, TRIM39, RNASE1, GLB1, FUT7, GNG8, HPRT1, EGR1, TRIM5, ACTB, ECHDC3, TNFRSF10A, BRD4, CD33,
H2AC20, H2AC18, H2AC19, RNASEH2A, CNOT9, VPS50, B3GAT1, GADD45GIP1, CXCR1, SKAP1, WAS, PAX5, COLGALT1, ARHGDIA, CD6, TYK2, PRR5L, FAF1, IFNGR2, HTRA2, RB1, JAK2, DRG2, CADM1, NBPF9,
NBPF15, CENPV, TAPT1, NFATC2, POLR2J, WDR82, CDK9, THY1, CCND2, NOTCH1, KHDRBS1, EEF1A1, TGFB1, ETS2, NBPF10, GRAP2, PCDHGA12, SRSF1, REV3L, MOGS, TERT, KLRK1, GPX4, FUT4, PTPRC,
METTL9, ACP3, POLD1, ULBP2, CD226, SLC5A6, IER2, MAPK3, MSRB2, TMPO, RPS6KB1, GPX1, RAC3, XRCC6, MAPK14, CD276, NKX2-5, MME, GPX5, RAC1, SGMS1, EIF4E, CHEK1, ZNF708, CD37,
GNLY, UCK2, ITGB2, H3-7, MX2, CR2, CCND1, LGALS4, EIF4G1, H3-3B, H3-3A, CSN1S1, ANXA1, PRKCB, CEBPE, RAB3IP, MX1, NLRP4, ORAI1, IGF1R, ABCB4, AMBP, IRF2, GZMH, PTPN1,
ULBP3, IFNB1, ABCA2, HEXIM2, CHERP, ABCC1, DNMT3A, LGALS9, PPP3CA, CDKN1B, GLIS2, DNTTIP1, PAFAH2, CXCL8, PTS, AVEN, ZNF18, EXOC4, STRN3, UPP1, H2AC8, H2AC4, CNTN2, TYMP, CANX,
APBB1IP, DNASE1L3, YY1, CCL3, PCNA, ZHX2, HRG, PLA2G1B, GLRX, GATA3, USP42, CD79B, PPP1R10P1, BACH2, CXCR2, IL3, DHPS, POU2F1, ABCE1, CCKBR, TCN2, FCER2, RCSD1, SLC29A2, MSH2,
PPP1CA, ITPR1, MAF, LYNX1, SERPINB9, NUP88, PPP6C, CTSS, CDC25A, RPL38, CD1B, FBXO10, CCL3L1, SPHK2, MSN, LMO2, PPP2CA, PPP5C, CD48, IL6, PPP3CC, KCNN2, CABS1, EIF4G3, TUBA1A,
FTH1, PTK7, MNX1, RPS11, PPP2CB, POU2F2, DPP8, SELPLG, KLRC3, MMP2, BST2, CD3D, ADCY2, USP16, TNFSF8, GLIPR1, SLC28A2, FAU, TICAM2, VIL1, ZNF33A, GAB2, PPEF1, ASB1, RAG2,
ABCC4, ID1, PPP1CB, AFF1, H2BC26, IL10, H2BC18, IL7, H2BC9, STMN1, H2BC5, SFRP5, IL16, PWP1, MPO, FTL, UCK1, PRKD2, H2BC1, ID4, UCKL1, FLT3, NUDT1, IGHD3-10, PPP3CB,
ZBTB16, MYADM, MZF1, MAPK8IP3, ADAM28, ADAM15, PNO1, PLK1, STAT6, GSTP1, LAT2, LEF1, SAT1, MGAM, VTCN1, U2AF2, C1GALT1, H2BC7, H2BC4, HCFC1, EDC4, BECN1, CDC42, PPP3R1, HS6ST3,
ESRRA, PPP1CC, CAPN2, NFYA, HLA-C, MSRA, RO60, NME7, PLEKHN1, UBE3B, NUMA1, POLR2F, RAC2, CALR, RDX, P4HB, GHITM, SLC6A7, PRKCA, PALM2AKAP2, PTPN6, ARV1, H2AC14, H2AC7, H2AC12,
H2AJ, PMAIP1, AATF, LY6H, MACROH2A2, SRGN, H2AC17, H2AZ2, SLC19A1, H2AB1, H2AB2, EIF2AK4, GRAP, H2AC11, CENPC, ATP2A3, LRRC25, ZNF16, TXK, ULBP1, ITPR3, TCERG1, RHBDD1, MAPK1, TRAF3,
CDKN2D, EIF4EBP1, SH2B3, CREBBP, KRAS, SPIB, BIRC7, GIMAP5, ST6GALNAC4, MCM6, ATRIP, PPP4C, GBGT1, PLD3, LUC7L3, PPIB, BLNK, DOCK2, RANBP1, FKBP5, AK6, MAPK9, MAPK15, HBZ, MACROH2A1,
MICA, MBP, MAT2A, CCR7, TNS1, BTNL9, USP11, RBM25, PXN, CFL1, SNRPE, SRSF5, SIGLEC9, PDE4A, ADAM17, PRAP1, IL4I1, NMT1, EIF5A, CLNS1A, IRF1, SIGLEC14, MAP4K5, GNG12, CNR1,
EPHB6, DMWD, SP1, PSMG1, SNRNP27, ARF3, PTGDS, TBL1XR1, VRK1, MAP4K2, MTMR1, GMPS, CIITA, MMP9, IKBKG, DIDO1, CEACAM1, TSKU, ARHGAP8, CCR4, GLS, SLCO3A1, ALG3, BATF, C19orf48P,
NECTIN2, MOAP1, ELAVL1, LTF, GLYCAM1, DOCK5, SFRP4, CHML, SNED1, PBX1, LIG4, CAMK4, PHB2, KLF2, SMARCA4, AHCY, BTN3A2, CDC50A, TARS1, ITGAM, MIR17, SLURP1, SIRT2, RAG1, EGFR,
MERTK, TNFRSF13B, MAP2, MAPT, CTSB, MIA2, CD24, FYB1, HLA-F, HCG4P11, H3-5, HLA-E, MAT2B, MAP4K1, PSEN1, C1R, EIF2AK2, CCL15, ERBB2, CD244, MKRN3, CD99, LDB3, ZNF195, ZNF347,
APOBEC3H, MAP2K4, NFATC1, PFKFB2, ALPG, HCK, ALPL, FLNB, HNF4A, CCR2, CSK, ALPP, NAA20, RELB, DGKZ, GDI2, CYFIP2, GLO1, KLRB1, BHMT2, SMARCB1, WNT16, RANBP17, TNFRSF1B, IL6R,
PDPK1, PPP2R5C, RORA, AOX1, MINK1, TSG101, ABL2, NPTN, IGHV4-34, CARS1, CTLA4, FKBP4, IL15, GIN1, LPAR2, THAP1, MAPK11, ADAM7, ADAR, NME6, GLS2, GSK3B, DCXR, APOBEC3D, C1QBP,
IL4R, RGS16, MTX3, PEG10, APBA1, TRAF4, IGHV4-39, CD72, ST6GAL1, IGLV7-43, EHMT2, NFIL3, CCR1, TMSB4X, NELFB, TMEM53, RPL23A, IGBP1, RAB5C, YWHAE, EZH2, MAP3K20, PNMA6A, NME1, MUS81,
CAMKV, TXNIP, CNTLN, MIR187, CXCL6, NFKBIL1, PACSIN2, VAMP7, RNLS, ANXA6, ILF3, CSPG4, CXCR3, PKN1, HNRNPA1, SLC17A9, DPP9, DOK1, PIGF, CCRL2, ZSCAN1, DNAJA1, MYBL2, PAX2, EIF3I,
LRP1B, SIGLEC10, CAND2, MMP28, CILK1, NFKBIE, NKX6-1, SLC2A14, CD8B, ITGA6, PIF1, BCL2L10, PPP1R13L, FUT8, PSMB8, ST6GAL2, HOXB8, GCAT, CTU2, SLC1A7, RECQL4, DUSP1, RASA1, ADORA3, TXNRD3,
ADAMTS9, OGA, PEX3, SLC4A3, TSPAN8, AKAP1, MCM4, HOXB5, CLEC16A, MTHFD1, RCAN1, CCAR1, VDAC1, PRKAR2B, DCLRE1C, TENT4A, CNMD, PTPRA, MAML1, SDHC, DYNC1H1, VPREB1, ZFP36, EBF1, HECA,
SLC28A1, FOLH1, NT5C2, RRM1, CD74, CXCR5, KDM1A, GRIN3B, MAG, DACT1, EHMT1, TIGAR, POLA1, SLC14A2, CD46, MMUT, KAT5, MIR22, ASGR2, EED, IL1RN, DKK4, IQGAP1, CCT2, TSPAN7,
ASGR1, PEX2, HNRNPA2B1, B3GALNT1, MAPRE1, POU2AF1, B4GALT6, POLE, SDHD, SDHB, PIM2, SELENBP1, LYL1, CST7, ADAM10, ABHD14A, ICOSLG, DEK, POLDIP3, UCHL3, PLAGL1, MED10, CYP51A1, DDN, SLC27A1,
PDS5B, MED28, DKK2, PTPRF, GRM8, SCYL1, MVP, SLC75A1, HNRNPU, ASXL1, TSC22D3, AKT1S1, ITGAE, ID3, YRDC, C4A, FECH, NUCKS1, KIF5B, ISG20, CFH, CLTA, KDM1B, GPR132, NCS1,
RPP21, CIDEB, MCOLN1, IL7R, CES1, SRSF4, CCNF, MRPL12, STARD3, IRF4, MTO1, NFYB, CACNA2D3, CSF3R, PTGDR, URI1, SRPK1, TNKS2, RBSN, HRK, APOBEC3B, HS6ST2, HINFP, AR, ID2,
PTGFR, DNAJB1, LOX, PNMA2, IGF2, HTRA3, BTG2, BCKDHB, GRIK4, STAT2, MMP25, CENPB, SECISBP2, GNB1, SEMA7A, GUCA1B, WIF1, SLC5A5, MAPKAPK2, LATS1, LGALS3, PROCR, DKK3, HMGB2, NUP214,
DTX1, HMGA1, BNIP1, PTPRCAP, SMAD7, SSB, MARCKSL1, PPIF, MT4, PTPN22, CR1, TRAF1, SMARCA1, CNR2, DFFB, EGR3, NFU1, TRADD, KCNK2, MGAT4C, MPZL1, AHRR, MTRR, HAX1, TCL1A,
ABCC5, AKAP11, ENDOG, EXOC6, TLE3, HINT1, DAP3, TIAL1, CISH, FDX1, SFRP2, CPN1, RANGAP1, ESYT1, GSDME, PTK2, SET, SKP2, OPRPN, PDLIM7, CD1E, FKBP2, TNFRSF25, HEBP2, TYRO3,
MARK3, SLC25A31, SMAD6, SFTPA2, PDCD11, PEF1, SRP72, CSNK2A1, FES, PMM1, FRZB, RASA3, CFI, PAK1, CCL7, CHAT, EEF2K, VPS29, FUT2, ABCA3, GJB6, CIP2A, MMP16, TARS2, ABCB7,
NME3, NME4, FDXR, UBIAD1, HLTF, CDK10, RERE, STAT5B, SYVN1, GNE, PRPS2, CPSF4, RAB2A, SOCS2, ZNF185, XIRP1, AKR1B1, AKAP17A, SOS1, HIF1AN, KARS1, HSF1, MICB, PHB1, MIR100,
AMPD2, ERBB3, MSLN, KPNA2, RDH5, BOC, PTGER4, TFCP2, GRHL1, SFRP1, PRKACB, IFNA21, UTF1, NCOA1, PLA2G4A, TKT, TPI1, PRAMEF20, RAB11B, ADM2, ZFX, GABARAP, IFNA17, SCN3A, S100A4,
VEGFA, ALDH4A1, GUK1, RAN, PDE8A, GPR176, HLA-G, TWIST2, HIVEP1, CD151, TBX1, PRIMA1, MTX1, AVP, HSPB8, PGLS, RFC2, MLST8, CLTB, RRAS, GRIA4, RBMXL1, CXCL13, CDK5, FLCN,
SUMO1, SLC67A1, CCL19, SFTPA1, HOXB7, MACROD1, CCR6, BCL2L2, SRSF2, LINS1, DNA2, CERS5, SFN, WNT10A, PFKFB1, F8A1, F8A2, DDX6, SLC39A2, ATAD2, EEF2, SOCS3, KCNH2, MPIG6B, IRAG2,
NDST1, FUT1, COIL, HSPA6, GNA15, HDAC3, XRCC4, IL32, ANP32A, KIR3DL3, MAN2C1, RAD21, GNA11, MARS1, CD1C, DGAT2L6, CMPK1, DLK1, PHYH, GNS, PGPEP1, MGAT4B, TRIM45, PLD2, CENPS,
FCHSD2, PARG, TRPC1, OGT, SCN8A, ST3GAL2, PDZK1IP1, DGCR8, RBMX, DKK1, TAGLN2, PICK1, BUB1, MIR146A, RNH1, GADD45B, UEVLD, FAT1, MIR210, H1-3, IFNAR2, EHD1, CCL21, AK3, GHRH,
ZBTB7A, MGAT4A, SHMT1, SARS1, CEACAM3, ISG15, BMX, RPL32, CTH, SOX2, SLCO1A2, SFMBT1, BCL10, FBXO17, CDC37, POLB, NCCRP1, PRKAR1A, EPHB4, NRAS, CCL20, RHOA, MCM8, DEDD, ZFYVE9,
BBC3, LTB4R, CDKN1C, EP300, NME2, NANOG, HOXB6, USH2A, ZMPSTE24, C3AR1, AARS1, IDI1, DHDH, SLC11A1, TNFSF9, AGK, ETV4, CBFA2T3, TYROBP, TEP1, PDE7A, PDCD5, MMP8, FUT3, GNGT1,
PIAS2, ITGAX, ALDH1L1, MLLT1, PRDX6, SLC1A5, BTC, SH2D1A, DEFB4A, HADH, LIG1, MADD, CACNA1B, SPI1, AMFR, FBLIM1, KIR3DL2, UBE2N, EEF1A2, GRM1, CDKN2C, PDE4C, ADAM8, DLL1, RRM2B,
CUL5, PTK2B, BCL2A1, CUL1, CCL5, APOB, CALCA, PTGES3, ZC3H12D, SMS, CRAT, MACF1, PLAUR, FER, TOX, HIVEP2, ITGB1, CHPF, IL1R1, KCP, TNNT3, SLC17A8, FURIN, KMO, CNTN5,
HADHB, NPAT, UBC, POU4F3, NCOA3, IL11, HPD, NAA50, FBXW7, SRM, MNT, A4GALT, EFNB1, TDG, RPS27A, AP1M2, TXNRD1, GSS, CHRM2, EFNB2, NMU, HSD3B2, MAP1LC3B, EGLN2, WRNIP1,
SLC30A5, OSGEP, CYCS, ARHGDIB, CPB1, PDCL, E2F4, CD177, E2F1, ITPA, WNT3A, RAPGEF1, AP2M1, FANCB, ACAA1, RHD, TMC6, CLCN3, SEPTIN9, ART1, SLC45A2, PIDD1, TOMM40, FANCD2, KLK7,
IFI35, BTD, MMP11, ART4, UBB, SLPI, NAV3, RCC1, ZAP70, RPL35A, H1-5, SPG7, PPP1R14A, HMGA2, FBP1, ATF1, DDX39A, PACSIN3, GRIA1, CDK18, PDE1B, PRTN3, MAPKAPK3, GLRX3, APLNR,
DST, LEMD1, CCT6A, SEPSECS, F3, MCL1, SKAP2, TRAF2, PLEKHB1, STAC, SHB, MAPK7, CTSA, SKP1, CHD4, TIMM8B, AKR1C4, GCA, ADSS2, AICDA, GRK2, RAB3A, PI4KB, FGD1, AASDHPPT,
ARPP21, SMARCA2, FBXO11, PCSK6, PGK1, CDK11A, MBD5, APOH, AIRE, IL21R, DSPP, ATG7, TNFAIP2, EGLN3, SERPINB6, NIN, KLRD1, PDE3B, MAZ, TRPV5, YWHAZ, BNIP3, NFKB2, GYPA, BHMT,
PTN, TRAF6, FADS2, NONO, TIA1, SDC1, ENGASE, TNFRSF14, HOMER3, NOTCH2NLA, ABCB6, DICER1, SLC22A16, MCM5, RAP1GDS1, LGSN, C1QTNF5, GDA, CCNA2, RAP1B, LY6E, LIG3, TRPV6, RAB27A, TSPAN1,
PTGS2, EIF4B, FOSB, EIF2AK3, ST3GAL4, CCL4L2, PNMT, GLUL, SWAP70, CMIP, POLI, SLC30A4, PDCD6IP, PADI4, SCO2, AKR1C3, ANPEP, SERPING1, CCL4L1, EEF1A1P6, BTF3, BATF2, GRIN2B, PLAU, RBM8A,
RALBP1, WWOX, JUNB, IL6ST, TNPO3, FCN1, CHST1, CPLX2, NAAA, MAN2B1, BCAS3, CD209, FGR, ESPL1, MKI67, OGG1, SLC9A2, FAXDC2, SLC9A9, PRKD1, SP100, RACK1, ERV3-1, MMP10, SERPINA4,
RRM2, TIMM8A, INA, CCL13, ERCC5, PDGFA, VIPR1, CDIPT, DAPP1, LY75, MIR181C, TFDP1, API5, CXCL5, SLC22A1, NDUFAB1, TGFA, CRYAB, CD79A, GLMN, CHRNA10, HAT1, PDXK, NT5C1A, APCS,
ACRV1, TPR, PRLR, INSL6, TRIM24, EPHA3, ATG12, TAF15, APH1A, SMPD3, DDX1, SORBS1, PAEP
